# DM489

Organism: Homo sapiens
Source: Probes & Drugs

Targets (17):
- ALDH1A1 (aldehyde dehydrogenase 1 family member A1): biochemical pActivity 4.6
- CHRNA7 (cholinergic receptor nicotinic alpha 7 subunit): cellular pActivity 4.47
- FFP: biochemical pActivity 4.3
- HTT (huntingtin): biochemical pActivity 4.6
- MAPT (microtubule associated protein tau): biochemical pActivity 4.8
- NFKB1 (nuclear factor kappa B subunit 1): biochemical pActivity 5.98
- NFKB2 (nuclear factor kappa B subunit 2): biochemical pActivity 5.98
- NPC1 (NPC intracellular cholesterol transporter 1): biochemical pActivity 5.75
- PHKA2 (phosphorylase kinase regulatory subunit alpha 2): biochemical pActivity 5.1
- PKM (pyruvate kinase M1/2): biochemical pActivity 4.75
- POLB (DNA polymerase beta): biochemical pActivity 4.5
- RAB9A (RAB9A, member RAS oncogene family): biochemical pActivity 6.1
- RELA (RELA proto-oncogene, NF-kB subunit): biochemical pActivity 5.98
- RORC (RAR related orphan receptor C): biochemical pActivity 4.65
- SKN-1: biochemical pActivity 4.31
- SMN1 (survival of motor neuron 1, telomeric): biochemical pActivity 5.0
- TGR: biochemical pActivity 5.1
